# TG(22:1(13Z)/18:0/22:6(4Z,7Z,10Z,13Z,16Z,19Z))

Organism: Homo sapiens
Source: Harmonizome dataset HMDB Metabolites of Enzymes
Set type: metabolite
Association: protein-metabolite associations by manual literature curation
Measurement: association by literature curation

Genes (34):
APOA4, LPL, MGLL, PNLIPRP2, CPT2, MTTP, APOC3, LIPF, SLC27A1, CPT1A, CPT1B, DGAT1, PNLIP, APOB, APOA5, LIPG, MOGAT1, APOA1, PLB1, PNPLA4, LIPA, CEL, APOE, CETP, MOGAT2,
LIPC, P4HB, PNLIPRP1, CES1, DGAT2, MOGAT3, LIPE, CD36, PNPLA3

Link: http://www.hmdb.ca/metabolites/HMDB51474
